Cell type: Alveolar macrophage, Bronchoalveolar system
Species: Homo sapiens
Database: CellMarker 2.0
Cell Ontology: CL:0000583
Papers: Re-analysis of Single Cell Transcriptome Reveals That the NR3C1-CXCL8-Neutrophil Axis Determines the Severity of COVID-19. Frontiers in immunology 2020 (PMID 32983174)
Tissue: Bronchoalveolar system
Condition: normal

Marker genes (2):
- SIGLEC1 (sialic acid binding Ig like lectin 1): experiment (PMID 32983174)
- CD68 (CD68 molecule): experiment (PMID 32983174)
